Set: pp5
Species: Homo sapiens
Database: Harmonizome dataset GeneRIF Biological Term Annotations
Set type: biological term
Association: gene-biological term associations from literature-supported statements describing functions of genes
Measurement: association by literature curation

Genes (25):
- S100A1 (S100 calcium binding protein A1)
- MAP3K5 (mitogen-activated protein kinase kinase kinase 5)
- PPEF2 (protein phosphatase with EF-hand domain 2)
- RAC1 (Rac family small GTPase 1)
- CAV1 (caveolin 1)
- IKBKB (inhibitor of nuclear factor kappa B kinase subunit beta)
- MAPT (microtubule associated protein tau)
- PPP5C (protein phosphatase 5 catalytic subunit)
- ABCB1 (ATP binding cassette subfamily B member 1)
- CHEK1 (checkpoint kinase 1)
- AURKB (aurora kinase B)
- CHORDC1 (cysteine and histidine rich domain containing 1)
- MAP2K4 (mitogen-activated protein kinase kinase 4)
- ATR (ATR checkpoint kinase)
- SUGT1 (SGT1 assembly cochaperone of MIS12 kinetochore complex)
- ITGB1BP2 (integrin subunit beta 1 binding protein 2)
- MTOR (mechanistic target of rapamycin kinase)
- TP53 (tumor protein p53)
- PPM1L (protein phosphatase, Mg2+/Mn2+ dependent 1L)
- HSPA8 (heat shock protein family A (Hsp70) member 8)
- TP53BP1 (tumor protein p53 binding protein 1)
- CDKN1A (cyclin dependent kinase inhibitor 1A)
- CILK1 (ciliogenesis associated kinase 1)
- KLHDC10 (kelch domain containing 10)
- PPP2R3C (protein phosphatase 2 regulatory subunit B''gamma)
